Disease: Reticulocytosis
Species: Homo sapiens
Database: DisGeNET, all sources
UMLS: C0206160
Class: Finding

Score 0.3 or more (2):
- SOD2 (superoxide dismutase 2)
- PARK7 (Parkinsonism associated deglycase)

Score 0.1 to 0.3 (38):
ANK1 FAS FASLG CASP10 CLCN7 EPB41 EPB42 G6PD GATA1 GCLC GYPC HBB CFH CFHR1 HK1 KCNN4 PFKM PGK1 PKLR PRKCD RHAG SLC2A1 SLC4A1 SPTA1 SPTB
CASK PIEZO1 ABCB6 RASGRP1 SEC23B KLF1 CFHR3 ADAMTS13 ABCG5 ABCG8 CDIN1 CDAN1 NHLRC2
